Organism: Homo sapiens
Source: Human Phenotype Ontology gene annotations

Genes with this phenotype in their diseases (2):
- PIGA (phosphatidylinositol glycan anchor biosynthesis class A): NEURODEVELOPMENTAL DISORDER WITH EPILEPSY AND HEMOCHROMATOSIS (OMIM:301072, 3/3)
- TFR2 (transferrin receptor 2): TFR2-related hemochromatosis (ORPHA:225123, frequent)

Phenotype: Decreased circulating hepcidin concentration
Concentration of hepcidin in the blood circulation below the lower limit of normal.
Identifier: HP:0031876
Synonyms: Decreased hepcidin level
Parent terms: is a Abnormal circulating hepcidin concentration
